microRNA set: histone acetylation
Species: Homo sapiens
Database: miEAA, miRPathDB GO Biological process mature

microRNAs (7):
- hsa-let-7f-2-3p
- hsa-miR-204-5p
- hsa-miR-21-5p
- hsa-miR-26a-5p
- hsa-miR-574-3p
- hsa-miR-6825-5p
- hsa-miR-9-5p
